Limb pain
Homo sapiens, Human Phenotype Ontology gene annotations

Chronic pain in the limbs with no clear focal etiology.

Identifier: HP:0009763
Parent terms: is a Abnormal musculoskeletal physiology; is a Pain
Child terms with annotated genes: Upper limb pain (10); Lower limb pain (49)

Genes with this phenotype in their diseases (18):
- CPOX (coproporphyrinogen oxidase): Hereditary coproporphyria (ORPHA:79273, frequent)
- GYS1 (glycogen synthase 1): glycogen storage disease due to muscle and heart glycogen synthase deficiency (OMIM:611556, 1/1)
- TREX1 (three prime repair exonuclease 1): retinal vasculopathy with cerebral leukoencephalopathy and systemic manifestations (OMIM:192315)
- SPTLC1 (serine palmitoyltransferase long chain base subunit 1): Hereditary sensory and autonomic neuropathy type 1 (ORPHA:36386, frequent)
- SPTLC2 (serine palmitoyltransferase long chain base subunit 2): Hereditary sensory and autonomic neuropathy type 1 (ORPHA:36386, frequent)
- ATL1 (atlastin GTPase 1): Hereditary sensory and autonomic neuropathy type 1 (ORPHA:36386, frequent)
- COL5A1 (collagen type V alpha 1 chain): Classical Ehlers-Danlos syndrome (ORPHA:287, occasional)
- VHL (von Hippel-Lindau tumor suppressor): Von Hippel-Lindau disease (ORPHA:892, occasional)
- PRKRA (protein activator of interferon induced protein kinase EIF2AK2): dystonia 16 (OMIM:612067)
- TRAPPC2 (trafficking protein particle complex subunit 2): Spondyloepiphyseal dysplasia tarda (ORPHA:93284, occasional)
- HMBS (hydroxymethylbilane synthase): Acute intermittent porphyria (ORPHA:79276, frequent)
- COL2A1 (collagen type II alpha 1 chain): Spondylometaphyseal dysplasia, 'corner fracture' type (ORPHA:93315, frequent)
- CCND1 (cyclin D1): Von Hippel-Lindau disease (ORPHA:892, occasional)
- COL1A1 (collagen type I alpha 1 chain): Classical Ehlers-Danlos syndrome (ORPHA:287, occasional)
- FN1 (fibronectin 1): Spondylometaphyseal dysplasia, 'corner fracture' type (ORPHA:93315, frequent)
- TGFB1 (transforming growth factor beta 1): Camurati-Engelmann disease (OMIM:131300, 63/92)
- COL5A2 (collagen type V alpha 2 chain): Classical Ehlers-Danlos syndrome (ORPHA:287, occasional)
- ATL3 (atlastin GTPase 3): Hereditary sensory and autonomic neuropathy type 1 (ORPHA:36386, frequent)

Further genes annotated to more specific terms (49):
SEPTIN9 PLD4 KRT17 BSCL2 KRT6A SLCO2A1 LMX1B RASA1 TBXAS1 KRT5 HTRA1 LRP6 FLNA B2M HYAL1 NAGLU KRT6B IDUA HEPHL1 TONSL SPG7 FDXR LEMD3 HSPB8 COL9A1
MT-TK MFN2 MAFB SCN4A KRT16 COL9A3 MATN3 GJB6 COL9A2 COL11A1 MMP13 MME GJB2 FLI1 ACP5 ALDH18A1 ERLIN1 COMP NLRP12 TGFB2 MT-ATP6 SCO2 RAB32 KRT14
